Organism: Homo sapiens
Source: Enrichr library Orphanet Augmented 2021
Set type: genes associated with a disease
Resource: http://www.orphadata.org/

Genes (101):
- ADCK5 (aarF domain containing kinase 5)
- ADPRS (ADP-ribosylserine hydrolase)
- ADRM1 (ADRM1 26S proteasome ubiquitin receptor)
- AGTRAP (angiotensin II receptor associated protein)
- AIP (AHR interacting HSP90 co-chaperone)
- APRT (adenine phosphoribosyltransferase)
- ATP6V0B (ATPase H+ transporting V0 subunit b)
- AUP1 (AUP1 lipid droplet regulating VLDL assembly factor)
- AURKAIP1 (aurora kinase A interacting protein 1)
- B9D2 (B9 domain containing 2)
- BRMS1 (BRMS1 transcriptional repressor and anoikis regulator)
- CCDC22 (CCC complex scaffolding subunit CCDC22)
- CHMP1A (charged multivesicular body protein 1A)
- CIAO2B (cytosolic iron-sulfur assembly component 2B)
- CIB1 (calcium and integrin binding 1)
- COMMD5 (COMM domain containing 5)
- COPE (coat protein complex I subunit epsilon)
- CYB561D2 (cytochrome b561 family member D2)
- DDX49 (DEAD-box helicase 49)
- DUS3L (dihydrouridine synthase 3 like)
- ETHE1 (ETHE1 persulfide dioxygenase)
- FAM174C (family with sequence similarity 174 member C)
- FBXL15 (F-box and leucine rich repeat protein 15)
- GALK1 (galactokinase 1)
- GPR108 (G protein-coupled receptor 108)
- HPS6 (HPS6 biogenesis of lysosomal organelles complex 2 subunit 3)
- IKBKG (inhibitor of nuclear factor kappa B kinase regulatory subunit gamma)
- ISG15 (ISG15 ubiquitin like modifier)
- ITPA (inosine triphosphatase)
- JOSD2 (Josephin domain containing 2)
- LAMTOR2 (late endosomal/lysosomal adaptor, MAPK and MTOR activator 2)
- LAMTOR4 (late endosomal/lysosomal adaptor, MAPK and MTOR activator 4)
- LMAN2 (lectin, mannose binding 2)
- LMF2 (lipase maturation factor 2)
- LSM10 (LSM10, U7 small nuclear RNA associated)
- LYPLA2 (lysophospholipase 2)
- MIIP (migration and invasion inhibitory protein)
- MPG (N-methylpurine DNA glycosylase)
- MRPL54 (mitochondrial ribosomal protein L54)
- MSRB1 (methionine sulfoxide reductase B1)
- MTX1 (metaxin 1)
- MVB12A (multivesicular body subunit 12A)
- NDUFA11 (NADH:ubiquinone oxidoreductase subunit A11)
- NME3 (NME/NM23 nucleoside diphosphate kinase 3)
- NOC4L (nucleolar complex associated 4 homolog)
- NUDT22 (nudix hydrolase 22)
- OAZ1 (ornithine decarboxylase antizyme 1)
- PAXX (PAXX non-homologous end joining factor)
- PEX16 (peroxisomal biogenesis factor 16)
- PGLS (6-phosphogluconolactonase)
- PPP1CA (protein phosphatase 1 catalytic subunit alpha)
- PPP4C (protein phosphatase 4 catalytic subunit)
- PRELID1 (PRELI domain containing 1)
- PSMB10 (proteasome 20S subunit beta 10)
- PSMB3 (proteasome 20S subunit beta 3)
- RAB24 (RAB24, member RAS oncogene family)
- RAB5IF (RAB5 interacting factor)
- RABGGTA (Rab geranylgeranyltransferase subunit alpha)
- RCE1 (Ras converting CAAX endopeptidase 1)
- RFXANK (regulatory factor X associated ankyrin containing protein)
- RGS19 (regulator of G protein signaling 19)
- RHOG (ras homolog family member G)
- RPP25L (ribonuclease P/MRP subunit p25 like)
- RPUSD1 (RNA pseudouridine synthase domain containing 1)
- SCAND1 (SCAN domain containing 1)
- SCO2 (synthesis of cytochrome C oxidase 2)
- SDF2L1 (stromal cell derived factor 2 like 1)
- SELENOO (selenoprotein O)
- SF3B5 (splicing factor 3b subunit 5)
- SHKBP1 (SH3KBP1 binding protein 1)
- SIRT6 (sirtuin 6)
- SIRT7 (sirtuin 7)
- SLC52A2 (solute carrier family 52 member 2)
- SLC61A1 (solute carrier family 61 member 1)
- SLC75A1 (solute carrier family 75 member 1)
- SMPD2 (sphingomyelin phosphodiesterase 2)
- SNAPC2 (small nuclear RNA activating complex polypeptide 2)
- SNX17 (sorting nexin 17)
- SPATA2L (spermatogenesis associated 2 like)
- SSNA1 (SS nuclear autoantigen 1)
- STX10 (syntaxin 10)
- SURF1 (SURF1 cytochrome c oxidase assembly factor)
- TEN1 (TEN1 subunit of CST complex)
- TEX264 (testis expressed 264, ER-phagy receptor)
- THOC6 (THO complex subunit 6)
- TMEM120A (transmembrane protein 120A)
- TMEM179B (transmembrane protein 179B)
- TMEM208 (transmembrane protein 208)
- TNIP2 (TNFAIP3 interacting protein 2)
- TOR2A (torsin family 2 member A)
- TPRA1 (transmembrane protein adipocyte associated 1)
- TRABD (TraB domain containing)
- TRADD (TNFRSF1A associated via death domain)
- TRMT2A (tRNA methyltransferase 2A)
- TSPO (translocator protein)
- TSSC4 (tumor suppressing subtransferable candidate 4)
- TWF2 (twinfilin actin binding protein 2)
- ZDHHC12 (zDHHC palmitoyltransferase 12)
- ZNF408 (zinc finger protein 408)
- ZNF524 (zinc finger protein 524)
- ZNRD2 (zinc ribbon domain containing 2)

Gene set: Autosomal recessive axonal Charcot-Marie-Tooth disease due to copper metabolism defect ORPHA:521411
